Disease: chronic asthma
Species: Caenorhabditis elegans
Database: Alliance of Genome Resources disease annotations
Description: An asthma that is characterized by the development of persistent airway inflammation and recurrent attacks of breathlessness and wheezing, which vary in severity and frequency.
Identifier: DOID:0080809
Synonyms: chronic obstructive asthma; chronic obstructive asthma with acute exacerbation; chronic obstructive asthma with status asthmaticus
Parent terms: is a asthma
Child terms with annotated genes: extrinsic asthma (50); childhood-onset asthma (17); nocturnal asthma (1); intrinsic asthma (10)
Evidence codes: IEA electronic annotation

Associated genes (1):
- pgap-3 (Post-GPI attachment to proteins factor 3): implicated via orthology, IEA based on PGAP3 (Hsa)

Further genes annotated to more specific terms (68):
- cdh-8 (Cadherin domain-containing protein)
- gst-15 (glutathione transferase)
- gst-34 (glutathione transferase)
- gst-16 (glutathione transferase)
- trpa-1 (Ion transport domain-containing protein;Transient receptor potential cation channel subfamily A member 1 homolog)
- cyp-44A1 (putative cytochrome P450 CYP44)
- gst-5 (glutathione transferase;putative glutathione S-transferase 5)
- gst-31 (glutathione transferase)
- gst-32 (glutathione transferase)
- ced-9 (Apoptosis regulator ced-9)
- gst-38 (glutathione transferase)
- hmp-1 (Alpha-catenin-like protein hmp-1;Vinculin)
- tbx-33 (Putative T-box protein 33)
- gst-7 (putative glutathione S-transferase 7)
- haf-7 (HAlF transporter (PGP related))
- nhr-48 (Nuclear hormone receptor family member nhr-48;Nuclear receptor domain-containing protein)
- nhr-23 (Nuclear hormone receptor family member nhr-23)
- gst-3 (Glutathione S-transferase 3)
- gst-35 (glutathione transferase)
- ocr-1 (ANK_REP_REGION domain-containing protein;Ion transport domain-containing protein)
- gst-21 (glutathione transferase)
- gst-27 (glutathione transferase)
- gst-17 (glutathione transferase)
- Y45F10D.7 (Small-subunit processome Utp21 domain-containing protein)
- gst-39 (glutathione transferase)
- gst-30 (glutathione transferase)
- skpo-1 (Peroxidase skpo-1)
- cyn-1 (Peptidyl-prolyl cis-trans isomerase 1)
- haf-8 (HAlF transporter (PGP related))
- gst-20 (glutathione transferase)
- ocr-4 (Ion transport domain-containing protein)
- cyn-7 (Peptidyl-prolyl cis-trans isomerase 7)
- skpo-2 (peroxidase)
- gst-9 (putative glutathione S-transferase 9)
- osm-9 (Ion transport domain-containing protein)
- F25D1.3 (Interleukin-17)
- gst-4 (Glutathione S-transferase 4)
- pde-4 (Phosphodiesterase;putative 3',5'-cyclic-AMP phosphodiesterase pde-4)
- sti-1 (Stress-induced-phosphoprotein 1)
- gst-13 (glutathione transferase)
- gst-22 (glutathione transferase)
- gst-8 (putative glutathione S-transferase 8)
- T22F3.12 (Peptidyl-prolyl cis-trans isomerase)
- rme-4 (UDENN domain-containing protein)
- gst-12 (glutathione transferase)
- gst-11 (glutathione transferase)
- gst-26 (glutathione transferase)
- cht-1 (putative endochitinase)
- smp-1 (Sema domain-containing protein;Semaphorin-1A)
- hsp-1 (Heat shock protein hsp-1)
- gst-14 (glutathione transferase)
- gst-2 (Glutathione S-transferase 2)
- gst-33 (glutathione transferase)
- tkr-2 (G-protein coupled receptors family 1 profile domain-containing protein)
- tkr-1 (putative G-protein coupled receptor tkr-1)
- daf-12 (Nuclear hormone receptor HR3;Nuclear hormone receptor family member daf-12)
- gst-19 (glutathione transferase)
- gst-29 (glutathione transferase)
- gst-37 (glutathione transferase)
- acy-1 (adenylate cyclase)
- gst-28 (glutathione transferase)
- gst-6 (putative glutathione S-transferase 6)
- mlt-7 (Peroxidase mlt-7 light chain)
- gst-18 (glutathione transferase)
- gst-24 (glutathione transferase)
- cyn-3 (Peptidyl-prolyl cis-trans isomerase 3)
- ztf-16 (Zinc finger protein ztf-16)
- cyn-2 (Peptidyl-prolyl cis-trans isomerase 2)
